Organism: Aspergillus nidulans FGSC A4
Source: Gene Ontology annotations
Aspect: molecular function
Evidence codes: IBA biological aspect of ancestor; IEA electronic annotation

Genes annotated directly (1):
- ANIA_00604 (UV-endonuclease UVE-1): enables, IBA; IEA

GO term: deoxyribonuclease (pyrimidine dimer) activity
Catalysis of the endonucleolytic cleavage near pyrimidine dimers to products with 5'-phosphate.
Identifier: GO:0033892
Parent terms: is a DNA endonuclease activity; is a hydrolase activity, acting on ester bonds
